Gene list: DNA repair-dependent chromatin remodeling
Species: Homo sapiens
Database: Harmonizome dataset GO Biological Process Annotations 2025
Link: http://amigo.geneontology.org/amigo/term/GO:0140861
Set type: biological process
Association: gene-biological process associations from curated gene annotations
Measurement: association by literature curation

Genes (22):
- USP3 (ubiquitin specific peptidase 3)
- SIRT1 (sirtuin 1)
- USP51 (ubiquitin specific peptidase 51)
- TRIP12 (thyroid hormone receptor interactor 12)
- BRCC3 (BRCA1/BRCA2-containing complex subunit 3)
- ZNF83 (zinc finger protein 83)
- UIMC1 (ubiquitin interaction motif containing 1)
- KDM1A (lysine demethylase 1A)
- HDGFL2 (HDGF like 2)
- HDAC3 (histone deacetylase 3)
- ASF1A (anti-silencing function 1A histone chaperone)
- PARP2 (poly(ADP-ribose) polymerase 2)
- RNF8 (ring finger protein 8)
- UBR5 (ubiquitin protein ligase E3 component n-recognin 5)
- TRRAP (transformation/transcription domain associated protein)
- RNF168 (ring finger protein 168)
- BABAM1 (BRISC and BRCA1 A complex member 1)
- PHF1 (PHD finger protein 1)
- SIRT7 (sirtuin 7)
- DTX3L (deltex E3 ubiquitin ligase 3L)
- KAT5 (lysine acetyltransferase 5)
- APLF (aprataxin and PNKP like factor)
